Cohen syndrome
Homo sapiens, Enrichr library Rare Diseases AutoRIF Gene Lists

Set type: genes associated with a disease
Resource: https://amp.pharm.mssm.edu/geneshot/

Genes (27):
ABO ACD AKT2 ALMS1 ANGPTL4 ARX BBS1 BOLL DAO DDC DERA ERG ICAM1 ICAM2 MARCO MECP2 POLE RAB6A RUNX1 RUNX1T1 SCD UBC VPS13A VPS13B VPS13C
VPS13D ZFPM2
